InterPro Predicted Protein Domain Annotations
Organism: Homo sapiens
Source: Harmonizome
Protein domains predicted for gene products based on sequence similarity to known domain signatures

CPVL, CTSA, SCPEP1 (Peptidase S10, serine carboxypeptidase)
DNTT, POLB, POLL, POLM (DNA polymerase family X)
APOB (Vitellinogen, open beta-sheet, subdomain 1)
HBB, HBD, HBE1, HBG1, HBG2 (Haemoglobin, beta)
GOLT1A, GOLT1B, SFT2D1, SFT2D2, SFT2D3 (Vesicle transport protein, Got1/SFT2-like)
TOP2A, TOP2B (DNA topoisomerase, type IIA, subunit A/C-terminal)
ECEL1 (Endothelin-converting enzyme-like 1)
SRP54 (Signal recognition particle, SRP54 subunit, eukaryotic)
CTSC (Cathepsin C exclusion)
COX4I1, COX4I2 (Cytochrome c oxidase subunit IV family)
SLC19A2 (Thiamine transporter 1)
BUD31 (BUD31/G10-related, conserved site)
PLPPR5 (Lipid phosphate phosphatase-related protein type 5)
CTU1 (Cytoplasmic tRNA 2-thiolation protein 1)
PRKCI, PRKCZ (Protein kinase C)
SURF4 (Surfeit locus 4)
RAD50 (RAD50, zinc hook)
XPC (DNA repair protein Rad4, subgroup)
DISC1 (Disrupted in schizophrenia 1)
TSEN34 (tRNA-splicing endonuclease)
KCNE1, KCNE2 (Potassium channel, voltage-dependent, beta subunit, KCNE1)
OGFOD1 (Oxoglutarate/iron-dependent oxygenase, C-terminal degradation domain)
YARS1, YARS2 (Tyrosine-tRNA ligase)
MED13, MED13L (Mediator complex, subunit Med13, N-terminal, metazoa/fungi)
DCTN4 (Dynactin subunit 4)
MUTYH (MutY, C-terminal)
SNU13, RPL7A (Ribosomal protein L7Ae conserved site)
RPL15 (Ribosomal protein L15e)
MAPK10, MAPK8, MAPK9 (Mitogen-activated protein (MAP) kinase, JNK)
ADCYAP1R1 (GPCR, family 2, pituitary adenylate cyclase activating polypeptide type 1 receptor)
